Organism: Mus musculus
Source: Gene Ontology annotations
Aspect: biological process
Evidence codes: IEA electronic annotation; ISO sequence orthology; ISS sequence or structural similarity

Genes annotated directly (2):
- Timeless (timeless circadian clock 1): involved in, ISS; IEA; ISO
- Ddx11 (DEAD/H box helicase 11): involved in, ISS

GO term: cellular response to bleomycin
Any process that results in a change in state or activity of a cell (in terms of movement, secretion, enzyme production, gene expression, etc.) as a result of a bleomycin stimulus.
Identifier: GO:1904976
Parent terms: is a cellular response to nitrogen compound; is a cellular response to oxygen-containing compound; is a response to bleomycin
